Organism: Mus musculus
Source: Enrichr library KOMP2 Mouse Phenotypes 2022
Set type: genes associated with a phenotype
Resource: https://www.mousephenotype.org/

Genes (257):
Prkcz, Septin14, Anxa1, Pacsin1, Pgbd5, Agpat1, Itgal, Bloc1s2, Tmem121b, Abi2, Prkab1, Slc50a1, Mmaa, Ociad2, Gria2, Arrdc1, Arl10, Cav2, Nsun5, Cpe, Comt, Parvb, Trim16, Tenm1, Arhgap29,
Dmd, Ghrhr, Pcsk2, Phf8, Ppp1r15a, Dlec1, Sel1l3, Tmc8, Snapin, Elavl1, Faf1, Bysl, Entpd6, Grtp1, Sh3bp2, Robo4, Dnase1l2, Rspo1, Tanc1, Gpc6, Antkmt, Piezo1, Tspan18, Aoc1, Sec63,
Cfi, Epg5, Yod1, Grk5, B4galt5, Mbtd1, Cast, Zc3h12d, Vcf1, Btrc, Usp54, Klf14, Susd6, Esyt3, Hmgcs1, Macir, Rnf208, Nr1h4, Prkaa2, Padi2, Arpc5l, Prom2, Ehd1, Trpm2, Cdan1,
Noc4l, Thbs1, Cplx4, Nr1d2, Spmip9, Vsig4, Apmap, Rnf168, Rp9, Il36rn, Golga3, Senp3, Eif4g1, Dach1, Abcb4, Stx8, Abcg8, Ric1, Tesk1, Ggnbp2, Chst8, Apoc4, Ier3ip1, Stt3b, Hectd4,
Trmo, Fbxo38, Syn3, Kcnj6, Timm50, Usp33, Slc25a18, Prmt6, Wee1, Auh, Ttll4, Aak1, Plscr5, Alkbh6, Ing2, Gna11, Ubxn10, Hipk3, Timmdc1, Morc3, Bbs7, Armc2, Sh3gl2, Klk13, Akap8l,
Med12l, Sfswap, Dym, Prkacb, Fam199x, Fbxo33, Luc7l3, Hsf4, Agl, Sec31a, Terb1, Cpsf4l, Ldlrad4, Tigd3, Hdac8, Ythdf3, Atf4, Rbm3, Sirt3, Gc, Slc38a12, Cdca5, Mysm1, Spred1, Dhrs2,
Trmt1l, Mtmr14, Apbb2, Leprotl1, Atg4b, Lats1, Ppox, Rnasek, Tex261, Hddc3, Glrb, Slc47a2, Ap4m1, Mcidas, Ugcg, Chmp4c, Sdsl, Tex2, Aptx, Lama1, Krt17, Slc45a3, Otc, Vgf, Ctdspl,
Sparc, Zbtb43, Stx16, Lum, Ctr9, P2ry14, Prickle4, C1qtnf3, Il23r, Ska2, Art1, Lclat1, Rnf10, Kcne1, Cacybp, Zc3h11a, Daam2, Ccl28, Lepr, Esrra, Adora2a, Als2cl, Stk3, Lpar6, Rhbdl1,
Cacna2d1, Chd2, Ajap1, Nfkb1, Cxcl17, Gpr84, Bmp6, Setd6, Adipor1, Fndc3a, Mlh1, Nr1h3, Stk32a, Babam1, Bbs5, Eea1, Plekhm1, Slc29a3, Ccdc40, Tbc1d22a, Chic2, Gpr146, Nkx2-6, Prkd2, Ube2o,
Cox15, Csf3, Ms4a12, Lrrc56, Il20rb, Cdin1, Elp6, Stk35, Vrk1, Erlin1, Tnip1, Sec24a, Arhgef10, Nefh, Aasdh, Kbtbd8, Mdn1, Ppp1r9b, Hdac11, Tfec, Slc30a8, Snd1, Rab23, Ctsa, Tulp3,
Dusp3, Ago1, Abcc2, Cabcoco1, Vps13c, Bscl2, Gpr22

Set: Increased Circulating Alanine Transaminase Level (MP:0002941)
